# CABP7

Organism: Homo sapiens
Source: miEAA, miRTarBase mature

microRNAs (12):
- hsa-miR-124-3p
- hsa-miR-1251-5p
- hsa-miR-3158-3p
- hsa-miR-4446-3p
- hsa-miR-4768-5p
- hsa-miR-5088-5p
- hsa-miR-517-5p
- hsa-miR-6817-3p
- hsa-miR-6833-3p
- hsa-miR-6873-3p
- hsa-miR-7110-3p
- hsa-miR-942-5p
